# positive regulation of biomineral tissue development

Organism: Canis lupus familiaris
Source: Gene Ontology annotations
Aspect: biological process
Evidence codes: IEA electronic annotation

Any process that activates or increases the frequency, rate or extent of biomineral tissue development, the formation of hard tissues that consist mainly of inorganic compounds.

Genes annotated directly (3):
- AMTN (amelotin): involved in, IEA
- FBXO5 (F-box protein 5): involved in, IEA
- ODAPH (odontogenesis associated phosphoprotein): involved in, IEA

Further genes annotated to more specific terms (22):
BMP4, SLC8A1, OSR1, ACTN3, TMEM119, ATRAID, ISG15, CCN1, KL, PKDCC, BMPR2, ENAM, PTH, ALOX5, GPM6B, WNT6, BMPR1A, FBN2, ACVR1, BMP7, FZD9, CFTR

Identifier: GO:0070169
Parent terms: is a positive regulation of developmental process; is a regulation of biomineral tissue development
Regulates: positively regulates biomineral tissue development
Child terms with annotated genes: positive regulation of bone mineralization (19); positive regulation of tooth mineralization (5)
